# regulation of mitotic centrosome separation

Organism: Drosophila melanogaster
Source: Gene Ontology annotations
Aspect: biological process
Evidence codes: IMP mutant phenotype

Any process that modulates the frequency, rate or extent of the separation of duplicated centrosome components at the beginning of mitosis.

Genes annotated directly (2):
- chb (chromosome bows): involved in, IMP PMID:12034769
- gwl (greatwall): involved in, IMP PMID:17997611

Further genes annotated to more specific terms (1):
- Dhc64C (Dynein heavy chain 64C)

Identifier: GO:0046602
Parent terms: is a regulation of cell cycle process
Regulates: regulates mitotic centrosome separation
Child terms with annotated genes: positive regulation of mitotic centrosome separation (1)
